carboxyl- or carbamoyltransferase activity
Arabidopsis thaliana, Gene Ontology annotations

Catalysis of the transfer of a carboxyl- or carbamoyl group from one compound (donor) to another (acceptor).

Identifier: GO:0016743
Synonyms: carboxyl- and carbamoyltransferase activity
Parent terms: is a transferase activity, transferring one-carbon groups
Child terms with annotated genes: aspartate carbamoyltransferase activity (1); ornithine carbamoyltransferase activity (1)
Aspect: molecular function
Evidence codes: IEA electronic annotation

Genes annotated directly: enables, IEA (4):
- accD (acetyl-CoA carboxylase beta subunit)
- CAC3 (acetyl Co-enzyme a carboxylase carboxyltransferase alpha subunit)
- OTC (ornithine carbamoyltransferase)
- PYRB (PYRIMIDINE B)
